Kinase: IGF1R (insulin like growth factor 1 receptor)
Species: Homo sapiens
Database: KEA3, ARCHS4.coexp library
Content: genes co-expressed with the kinase across public RNA-seq samples

Co-expressed genes (300):
ABCA12, ABCC1, ACACA, ACLY, ADAMTS1, ADAMTS15, ADGRF4, ADGRL2, AFF4, AGRN, AHNAK2, AJUBA, AMIGO2, AMOTL1, ANKRD50, ANKRD52, ANXA8, ANXA8L1, APP, APPBP2, AREG, ARHGAP35, ARSI, ARTN, ATP2A2,
BCAM, BCL9L, BLTP2, BMP1, BNC1, CA12, CACNA1H, CACNG4, CALML3, CAMSAP2, CANX, CCDC8, CD109, CD276, CDC42BPB, CDC42BPG, CDH1, CDH13, CDH3, CELSR1, CELSR2, CEP170B, CERS3, CHD6, CHST3,
CKAP4, CLASP1, CLCA2, CLSTN1, CLTC, CMTM4, CNOT12, COL16A1, COL17A1, COL4A5, COL4A6, COL7A1, CPA4, CSDE1, CTNNA1, CTNND1, CWH43, DAB2IP, DAG1, DCBLD1, DDR1, DIP2C, DLG5, DOCK1, DSC2,
DSC3, DSG2, DSG3, DSP, DST, DYNC1H1, EFNB1, EFNB2, EIF4G1, ENTPD7, EP300, EP400, EPHB4, EPPK1, ESRP1, ESRP2, EXOC6B, EXT2, FAT1, FAT2, FGFBP1, FKBP9, FLNB, FOXA1, FRAS1,
FZD6, FZD8, GALNT2, GALNT3, GANAB, GCN1, GFRA1, GJB2, GJB3, GJB5, GOLGA2P7, GPC1, GPR107, GPR87, GRHL2, GSE1, GSK3B, GTF2I, GTF3C1, HACD2, HAS3, HDLBP, HERC2, HIPK1, HLCS,
HR, HSP90B1, HUWE1, HYOU1, IFFO2, IGFL3, IGSF3, IL20RB, IRF6, IRS1, IRX4, ITGA2, ITGA3, ITGA6, ITGAV, ITGB4, ITGB6, ITPR3, JAG1, JAG2, JPT2, JUP, KANK4, KCTD11, KDM5B,
KIAA1217, KIAA1671, KIF13A, KIRREL1, KLK5, KMT2D, KRT14, KRT17, KRT5, KRT6B, KRT75, KRT80, LAMA3, LAMA5, LAMB3, LAMC1, LAMC2, LARGE2, LARP1, LDLR, LGR4, LIMA1, LMTK2, LPCAT2, LRAT,
LRP11, LRRC8A, LSR, LTBP1, MARK2, MED13, MICALL1, MLPH, MMP10, MOGS, MRC2, MTCL2, MYH10, MYO1B, MYOF, NAV2, NCKAP1, NCOA3, NDST1, NECTIN1, NEO1, NFE2L1, NHSL3, NOTCH3, NRG1,
NSD1, NUMA1, OSMR, P3H2, PAWR, PCDHGB5, PCNX3, PDIA4, PERP, PIEZO1, PIP5K1A, PKP1, PKP3, PLCG1, PLCH2, PLEC, PLXNA1, PLXNB1, PLXNB2, PMEPA1, PNLIPRP3, POLR1A, PRRC2B, PTGFRN, PTHLH,
PTK7, PTPN14, PTPRF, PTPRK, PTPRS, PTPRU, RAET1G, RAI1, RASSF10, RRBP1, SACK1B, SACK1H, SCD, SDC1, SDK2, SEC16A, SEC61A1, SEL1L, SELENOI, SEMA3C, SEMA3F, SEMA4B, SERINC2, SERPINB5, SETD5,
SFN, SH2D5, SH3PXD2A, SHROOM3, SLC12A4, SLC22A23, SLC2A1, SLC35F3, SLC38A2, SLC39A6, SLC6A15, SLC7A1, SLC7A5, SLC9A1, SNX33, SQLE, SREBF2, SULF2, TANC2, TBC1D9, TCF20, TEAD1, TENM2, TENM3, THSD4,
TINAGL1, TJP1, TMEM131, TMEM132A, TMEM63B, TMEM64, TNRC18, TNS4, TP63, TPBG, TRIM29, TRIM37, TRIO, TRRAP, UGGT1, ULK1, USP22, USP32, VAV2, WDFY3, WNK1, ZNF217, ZNF532, ZNF609, ZNF664
